Organism: Homo sapiens
Source: Enrichr library GWAS Catalog 2025
Set type: genes mapped to variants associated with a trait
Resource: https://www.ebi.ac.uk/gwas

Genes (86):
ABCA7 ABI3 ACE ADAM10 ADAMTS1 ADAMTS20 AHNAK AP2A2 APOE ARHGAP45 ATM ATP5F1C ATXN7L1 BCL3 BIN1 BSG CACNA2D3 CASS4 CCZ1B CD2AP CD33 CDON CEACAM16 CELF1 CELF2
CKAP5 CLU CNTNAP2 CR1 ECHDC3 EGLN3 ELL EPHA1 F2 FBXL7 FERMT2 FST GAB2 GRIN3B HLA-DRB1 HLA-DRB5 HS3ST1 IGH INPP5D IQCK ISYNA1 LUZP2 MAF MEF2C MPZL1
MS4A4A MS4A6A MTHFD1L NDUFAF6 NECTIN2 NEGR1 NHLRC3 NME8 OARD1 PCDH7 PCNX1 PICALM PLCG2 PPP1R37 PROSER1 PTK2B RHBDF1 RIN3 SCIMP SENP7 SLC24A4 SORL1 SPPL2A SQSTM1 SSBP4
STAU2 TECTA THSD4 TOMM40 TREM2 TREML2 TRIP4 TRPM1 UBE2D2 WWOX ZCWPW1

Gene set: ALZHEIMERS DISEASE (LATE ONSET)
